Organism: Homo sapiens
Source: DSigDB
Evidence: text mining of abstracts

Genes named with it (119):
- F2RL1 (F2R like trypsin receptor 1): PMID 20210813, 20972877, 21615723, 21615723, 24506284, 19954757
- MMP9 (matrix metallopeptidase 9): PMID 19996300, 23900029, 24610917, 21898865, 23756390, 22959068
- PRRT2 (proline rich transmembrane protein 2): PMID 20132833, 20637778, 22415088, 23401543, 21478270, 24699252
- ISYNA1 (inositol-3-phosphate synthase 1): PMID 24563433, 21305324, 22591282, 21790346, 22333568, 21381754
- THY1 (Thy-1 cell surface antigen): PMID 22569742, 20457265, 20945072, 23025577, 21144016
- ACE (angiotensin I converting enzyme): PMID 20555429, 23328388, 23993909, 20228412, 21611885, 21620829
- ABCA1 (ATP binding cassette subfamily A member 1): PMID 22521291, 22843164, 23523691, 22265930, 24699252, 21664694
- AGT (angiotensinogen): PMID 20172009, 21839852, 21945423, 22170097, 21499117, 20955746
- ACHE (acetylcholinesterase (Yt blood group)): PMID 23555822, 20138134, 24433512, 20980781, 20480803, 23612703
- CYP2B6 (cytochrome P450 family 2 subfamily B member 6): PMID 22938512, 23399640, 19955508, 22545970, 22285599, 21228064
- ADCY8 (adenylate cyclase 8): PMID 23270994, 21371457, 24185041, 20395378, 21487072, 24246735
- CYGB (cytoglobin): PMID 22847176, 23306842, 23000418, 20422032, 23008504, 21187821
- ATP1B1 (ATPase Na+/K+ transporting subunit beta 1): PMID 24101879, 23615157, 19735302, 22465728, 20519140
- CSF1 (colony stimulating factor 1): PMID 21479680, 21898865, 21294864, 21294864, 23183906
- IL10 (interleukin 10): PMID 24651581, 20838859, 21987520, 23030670, 20466784, 22889052
- S100A1 (S100 calcium binding protein A1): PMID 24124007, 24122167, 24312817, 24783236, 20463609
- PPT1 (palmitoyl-protein thioesterase 1): PMID 24758697, 20332329, 22062353, 22062353, 20736509, 21623932
- CACNA1S (calcium voltage-gated channel subunit alpha1 S): PMID 21475374, 24995077, 20532450, 19955508, 21439799
- IL4 (interleukin 4): PMID 23030670, 20466784, 21078903, 20236322, 21741936, 24685418
- FAAH (fatty acid amide hydrolase): PMID 22420940, 20050977, 23029388, 22285599, 24548820, 21505570
- AKR1B1 (aldo-keto reductase family 1 member B): PMID 24250652, 21514701, 21514701, 23196782, 23432095, 22265960
- IL1B (interleukin 1 beta): PMID 20508157, 22622792, 20108347, 19802525, 21745002, 20673059
- AVPR1A (arginine vasopressin receptor 1A): PMID 23587596, 23510856, 23510856, 24002018, 24002018, 24185041
- VTRNA1-1 (vault RNA 1-1): PMID 23728381, 23638210, 20025953, 20303522, 23384628, 23216932
- NSG1 (neuronal vesicle trafficking associated 1): PMID 22082104, 19674922, 20878062, 22563892, 24305386
- SGSM3 (small G protein signaling modulator 3): PMID 20927528, 22265930, 21664694, 24815497, 23469860
- CASP3 (caspase 3): PMID 22387538, 24573719, 23301845, 21249312, 22130242, 22157011
- CFB (complement factor B): PMID 23471946, 24213610, 20143292, 21861336, 20737913
- GFAP (glial fibrillary acidic protein): PMID 24987980, 22569742, 20074221, 22577879, 23776243, 20945072
- FGF13 (fibroblast growth factor 13): PMID 23680287, 23225320, 22569742, 24305389, 22138372
- ROS1 (ROS proto-oncogene 1, receptor tyrosine kinase): PMID 23440684, 22938512, 22001990, 20422358, 19954424, 22274814
- KNG1 (kininogen 1): PMID 19897709, 21185878, 22333457, 25020597, 21893060, 24368966
- TNF (tumor necrosis factor): PMID 20706037, 20653997, 22923003, 22566943, 21092451, 21092451
- IDO1 (indoleamine 2,3-dioxygenase 1): PMID 24744385, 20163251, 24469074, 23872923, 23358309, 23063682
- GLI2 (GLI family zinc finger 2): PMID 22050507, 19647295, 22893213, 21319773, 22947424
- ROCK1 (Rho associated coiled-coil containing protein kinase 1): PMID 24067461, 20337886, 21620829, 22609784, 22609784, 20155850
- PCNA (proliferating cell nuclear antigen): PMID 22591282, 22752388, 20381633, 22495067, 20969958, 20878062
- ATP8A2 (ATPase phospholipid transporting 8A2): PMID 21526272, 20953624, 21954913, 20167675, 24741966, 22833057
- CYP2C8 (cytochrome P450 family 2 subfamily C member 8): PMID 22307673, 23555822, 23000418, 19896525, 19896525, 22155164
- SLC7A1 (solute carrier family 7 member 1): PMID 23891549, 22624332, 21526272, 23057764, 23269902, 21602607
- PTGER1 (prostaglandin E receptor 1): PMID 20798358, 24622825, 23046436, 24506073, 21075387, 24672789
- PTGER4 (prostaglandin E receptor 4): PMID 20586869, 21646392, 24888840, 22321156, 24506073, 21710489
- AQP2 (aquaporin 2): PMID 21143292, 20130117, 20130117, 20130117, 21881002, 21881002
- ALB (albumin): PMID 22415583, 22787488, 23009653, 21736850, 21736850, 20706037
- HBB (hemoglobin subunit beta): PMID 23316386, 24167737, 23407688, 23937654, 23651238, 22564358
- PAF1 (PAF1 component of Paf1/RNA polymerase II complex): PMID 20936729, 24670438, 24075884, 20737913, 23295260, 23145049
- SPAG11A (sperm associated antigen 11A): PMID 23046436, 24506073, 21940790, 23401543, 21268125, 21281931
- TRAPPC9 (trafficking protein particle complex subunit 9): PMID 24000194, 19892531, 24967062, 20524432, 22622792, 22007527
- PDE4A (phosphodiesterase 4A): PMID 24227907, 24227907, 24227907, 21913898, 22815690
- ABCC2 (ATP binding cassette subfamily C member 2): PMID 23443493, 19944137, 24386966, 22406294, 20190417
- CSF2RA (colony stimulating factor 2 receptor subunit alpha): PMID 23648700, 21073954, 22646737, 22564815, 23270994, 21371457
- ZNF469 (zinc finger protein 469): PMID 19874003, 24447788, 24878386, 19944137, 23226721
- POLD4 (DNA polymerase delta 4, accessory subunit): PMID 20423281, 22843164, 22634181, 21664694, 21057037, 24312908
- GNE (glucosamine (UDP-N-acetyl)-2-epimerase/N-acetylmannosamine kinase): PMID 20460762, 22934593, 21391109, 23218314, 23187752, 20969854
- DDR2 (discoidin domain receptor tyrosine kinase 2): PMID 20613988, 20848128, 22934593, 19802525, 20145550, 21551129
- P2RY2 (purinergic receptor P2Y2): PMID 22401797, 19673869, 24741966, 24638017, 20337886, 21800025
- HTR4 (5-hydroxytryptamine receptor 4): PMID 23742863, 23742863, 23638210, 24675150, 24675150, 24675150
- PTGES (prostaglandin E synthase): PMID 22992107, 23063683, 21800856, 23358309, 21687502, 22387750
- PLA2G4A (phospholipase A2 group IVA): PMID 23860918, 23915010, 20156884, 24296315, 24469074, 20036891
- LOX (lysyl oxidase): PMID 21507662, 23915010, 23291118, 22947424, 21041094
- PTGER3 (prostaglandin E receptor 3): PMID 23046436, 24506073, 21075387, 20145019, 20857620, 21281931
- CASP9 (caspase 9): PMID 22157011, 25014874, 20498252, 22411738, 22814015
- CDT1 (chromatin licensing and DNA replication factor 1): PMID 22916727, 19924425, 21080758, 24386966, 24386966, 24386966
- RHO (rhodopsin): PMID 22059858, 22970738, 21963486, 20590639, 20826225, 21709668
- CYBB (cytochrome b-245 beta chain): PMID 22775217, 20972877, 22982780, 24699252, 24213612
- VCAM1 (vascular cell adhesion molecule 1): PMID 23892052, 23892052, 20457265, 20457265, 23756390, 20083195
- TLR4 (toll like receptor 4): PMID 24846408, 24789205, 22634181, 23413427, 24595131, 24595131
- IRF6 (interferon regulatory factor 6): PMID 21917906, 20654654, 23693150, 22107987, 24712707, 21078903
- DSC2 (desmocollin 2): PMID 22079715, 19827098, 21830472, 22449179, 23352941, 22638868
- RNASEH2A (ribonuclease H2 subunit A): PMID 21342246, 22959068, 22959068, 20878062, 22590514
- MTR (5-methyltetrahydrofolate-homocysteine methyltransferase): PMID 24330713, 21449853, 21449854, 21449855, 22547300
- MPO (myeloperoxidase): PMID 21975815, 23811461, 20508157, 23573127, 20415425, 21548634
- MMP2 (matrix metallopeptidase 2): PMID 20333532, 20333532, 23900029, 22775217, 21342246, 21876619
- ELF3 (E74 like ETS transcription factor 3): PMID 22455966, 24874838, 22843164, 21729576, 24355977, 21268125
- SLC25A20 (solute carrier family 25 member 20): PMID 24250652, 23023216, 23736792, 21346596, 21503887, 23478229
- EDN1 (endothelin 1): PMID 20237591, 20237591, 22521291, 25020597, 20589171, 21133897
- F9 (coagulation factor IX): PMID 23871985, 20210813, 21557683, 23406164, 21232029
- VEGFA (vascular endothelial growth factor A): PMID 21876537, 20586869, 22613549, 24067461, 21372562, 23225320
- ALOX5 (arachidonate 5-lipoxygenase): PMID 20451397, 21167711, 20042530, 20042530, 22992107, 20727750
- COX8C (cytochrome c oxidase subunit 8C): PMID 23742863, 22969722, 23712380, 22864766, 23488616, 20207453
- SLC25A16 (solute carrier family 25 member 16): PMID 24363677, 24961667, 22204701, 24870944, 24122167, 23226721
- OPTN (optineurin): PMID 20826816, 21284934, 19647295, 22893213, 21906674, 21753131
- CSF2 (colony stimulating factor 2): PMID 21133897, 24712707, 21078903, 22833372, 22833372, 23695069
- LDHA (lactate dehydrogenase A): PMID 23569882, 20495860, 22402774, 23944062, 22303076, 19819286
- IL27 (interleukin 27): PMID 23030670, 21261732, 21710489, 23069941, 23069941, 21294864
- ACKR5 (atypical chemokine receptor 5): PMID 21351537, 21351537, 22050507, 20653997, 20363697, 23651238
- MMP14 (matrix metallopeptidase 14): PMID 22472108, 20840837, 20171070, 20652958, 23880329
- IL6 (interleukin 6): PMID 21910594, 21910594, 20163251, 22919407, 23792039, 21917906
- CNR1 (cannabinoid receptor 1): PMID 20506110, 20506110, 22285599, 19318283, 22983178
- HMOX1 (heme oxygenase 1): PMID 21473739, 21473739, 21729576, 20610858, 23216607, 23216607
- CD4 (CD4 molecule): PMID 24651581, 20348421, 20145550, 21426407, 20600778
- ICAM1 (intercellular adhesion molecule 1): PMID 21975815, 22509079, 21371467, 21371467, 22321156, 23892052
- ATP4A (ATPase H+/K+ transporting subunit alpha): PMID 23063544, 21116686, 21387168, 20610858, 20082628, 22207112
- IFNG (interferon gamma): PMID 20466784, 23432194, 20236322, 20718752, 22333315
- DECR1 (2,4-dienoyl-CoA reductase 1): PMID 19950211, 22580236, 22775217, 21521772, 23413427, 22982780
- EPHB2 (EPH receptor B2): PMID 20842125, 21152208, 24699252, 21664694, 24312908, 20709454
- TRPA1 (transient receptor potential cation channel subfamily A member 1): PMID 20167675, 24561178, 20303522, 23384628, 20639352, 24904214
- CD44 (CD44 molecule (IN blood group)): PMID 21729576, 22569742, 20457265, 23852449, 23025577, 21144016
- PRDX2 (peroxiredoxin 2): PMID 22121595, 23971197, 21471694, 23432194, 19689431, 20660281
- CBL (Cbl proto-oncogene): PMID 20601071, 21681413, 21681413, 22028972, 20717101, 20951209
- REG3A (regenerating family member 3 alpha): PMID 20457265, 20615399, 20615399, 23025577, 21144016
- AURKB (aurora kinase B): PMID 21667088, 22371179, 21261805, 23226721, 22828083, 20457265
- HEBP1 (heme binding protein 1): PMID 21805027, 21709668, 20083195, 24594225, 23066659
- HSD17B1 (hydroxysteroid 17-beta dehydrogenase 1): PMID 19896525, 23196782, 23432095, 23432095, 22291648, 22291648
- MSC (musculin): PMID 23312448, 22333568, 20466784, 21710489, 20457265
- XDH (xanthine dehydrogenase): PMID 21954913, 21516056, 21984542, 22204798, 21460202, 20117080
- WDTC1 (WD and tetratricopeptide repeats 1): PMID 21261805, 22517902, 21112754, 21982765, 23406164, 24508638
- POMC (proopiomelanocortin): PMID 24793550, 20691217, 20079382, 24153250, 21917906, 19707872
- CALCA (calcitonin related polypeptide alpha): PMID 21185878, 22510966, 20332329, 20478544, 21394197, 23065481
- NELFCD (negative elongation factor complex member C/D): PMID 20804749, 20348421, 22889052, 20236322, 24683399
- SOD1 (superoxide dismutase 1): PMID 22613066, 20361948, 20304812, 21954913, 24103804, 23921080
- BCL2 (BCL2 apoptosis regulator): PMID 21249312, 22843164, 22157011, 24355977, 20942963, 23710741
- INS (insulin): PMID 22311206, 21355291, 23291130, 25020597, 24665966, 23648570
- KSR1 (kinase suppressor of ras 1): PMID 21695712, 22313306, 20074562, 22564299, 21562834
- GPX1 (glutathione peroxidase 1): PMID 24481130, 22661381, 19857487, 20858483, 21532324, 22576364
- NFKB2 (nuclear factor kappa B subunit 2): PMID 24015236, 21551129, 20337886, 20337886, 20523036, 22507316
- PPARG (peroxisome proliferator activated receptor gamma): PMID 21355291, 22622792, 20583750, 20583750, 23356989, 20145550
- PLAT (plasminogen activator, tissue type): PMID 20415425, 22491678, 22000935, 20673059, 22401937, 24342782
- PTGS1 (prostaglandin-endoperoxide synthase 1): PMID 20207453, 21900596, 20613988, 21345672, 20938950, 22916727

Compound: INDOMETHACIN SODIUM
